glutathione synthetase deficiency with 5-oxoprolinuria
Rattus norvegicus, Rat Genome Database disease ontology annotations

A glutathione synthetase deficiency that is characterized by massive urinary excretion of 5-oxoproline, metabolic acidosis, hemolytic anemia, and central nervous system damage and that has material basis in homozygous or compound heterozygous mutation in the gene encoding glutathione synthetase (GSS) on chromosome 20q11. The metabolic defect results in decreased levels of cellular glutathione, which overstimulates the synthesis of gamma-glutamylcysteine and its subsequent conversion to 5-oxoproline.

Identifier: DOID:0081034
Synonyms: 5-oxoprolinemia; 5-oxoprolinuria; 5-oxoprolinuria due to glutathione synthetase deficiency; GSSD
Parent terms: is a autosomal recessive disease; is a glutathione synthetase deficiency
Evidence codes: ISO sequence orthology

Genes annotated directly (1):
- Gss (glutathione synthetase): ISO from OMIM; ISO from ClinVar PMID:10369661
